# AACUGCA

Organism: Mus musculus
Source: miEAA, miRBase Seed family mature

microRNAs (2):
mmu-miR-883a-3p, mmu-miR-883b-3p
